Steno bredanensis: curated Gene Ontology annotations
Source: UniProt-GOA
Evidence codes: ISS sequence or structural similarity

mitochondrial inner membrane (cellular component, GO:0005743)
- MT-CYB (Cytochrome b): located in, ISS

necroptotic signaling pathway (biological process, GO:0097527)
- Q2LAH2 (Tumor necrosis factor): involved in, ISS
